asymmetric protein localization involved in cell fate determination (GO:0045167)
Mus musculus, miEAA, GO Annotations indirect mature

microRNAs (8):
mmu-miR-448-3p, mmu-miR-511-3p, mmu-miR-669h-3p, mmu-miR-669i, mmu-miR-669j, mmu-miR-669k-3p, mmu-miR-675-3p, mmu-miR-758-3p
